Gene set: Cyclopentolate
Species: Homo sapiens
Database: Harmonizome dataset DrugBank Drug Targets
Description: A carboxylic ester resulting from the formal condensation of (1-hydroxycyclopentyl)(phenyl)acetic acid with N,N-dimethylethanolamine. A tertiary amine antimuscarinic with actions similar to atropine, it is used as its hydrochloride salt to produce mydriasis (excessive dilation of the pupil) and cycloplegia (paralysis of the ciliary muscle of the eye) for opthalmic diagnostic procedures. It acts more quickly than atropine and has a shorter duration of action. (Chemical Entities of Biological Interest Ontology, CHEBI_4024)
Link: http://www.drugbank.ca/drugs/DB00979
Set type: drug
Association: protein-drug associations by manual literature curation
Measurement: association by literature curation

Genes (2):
- BCHE (butyrylcholinesterase)
- CHRM1 (cholinergic receptor muscarinic 1)
